Organism: Homo sapiens
Source: DSigDB
Evidence: approved drug, ChEMBL activity

Targets (4):
- KDM4E (lysine demethylase 4E): Potency 19952.6 nM
- SMN2 (survival of motor neuron 2, centromeric): Potency 6309.6 nM; Potency 12589.3 nM
- CYP3A4 (cytochrome P450 family 3 subfamily A member 4): Potency 31622.8 nM
- TP53 (tumor protein p53): Potency 7943.3 nM; Potency 10000.0 nM

Compound: HYDRALAZINE HYDROCHLORIDE
